SERPINC1 (Homo sapiens): relations recorded in MSigDB transcription factor motif sets

SERPINC1 has its expression controlled by ESRRA; FOXO4; HNF1A; HNF4A; LEF1; NR1H4; PITX2; VSX1.